brain
Drosophila melanogaster, FlyBase phenotype annotations (phenotypic class, or the anatomical structure affected)

Anterodorsal portion of the central nervous system. The neuromeres considered to be part of the brain vary by stage. In the larva, the cerebral (supraesophageal) neuromeres, which form a bilateral pair of lobes, constitute the brain (Urbach and Technau, 2003; Li et al., 2014; Crews, 2019). During metamorphosis, the gnathal ganglion separates from the prothoracic neuromere and fuses with the supraesophageal ganglion, to become the ventral part of the adult brain (Ito et al., 2014; Hartenstein et al., 2018; Kendroud et al., 2018).

Identifier: FBbt:00005095
Parent terms: is a multi-tissue structure; part of central nervous system
Child terms with annotated genes: embryonic brain (31); larval brain (362); adult brain (529); supraesophageal ganglion (717); epithelial glial cell (2); pars intercerebralis (1); central brain (212); brain commissure (10); pupal brain (2)
Further genes annotated only to more specific terms: 818

Genes whose perturbation gives this phenotype (16):
- borr (borealin-related): borr<E133> PMID:16224046
- brat (brain tumor): brat<k06028> PMID:29580384
- CG41128 (uncharacterized protein): Mic10b<KO> PMID:38253420
- Dg (Dystroglycan): Dg<O86> PMID:25232965; Dg<O86> (somatic clone) PMID:25232965
- Egfr (Epidermal growth factor receptor): Egfr<f5> PMID:17070515
- hsk (helter-skelter): hsk<1> PMID:8913753
- l(1)G0377: l(1)G0377<G0377>
- l(2)k08225 (lethal (2) k08225): l(2)k08225<k08225>
- Lkb1 (Lkb1 kinase): Lkb1<unspecified> PMID:17507418
- ncd (non-claret disjunctional): ncd<1> (larval stage) PMID:17077127
- Neurodegeneration-7 (Neurodegeneration 7): Neurodegeneration-7<ND7> PMID:12136022
- P43 (P43): P43<1>
- sub (subito): sub<131> (larval stage) PMID:17077127
- trol (terribly reduced optic lobes): trol<G0374>
- vacu (vacuous): vacu<ND12> PMID:12136022
- vam (vacuolar medulla): vam<KS74>
